ELK1 GM12878 HG19
Homo sapiens, ChEA3, ENCODE ChIP-seq library

Content: genes bound by the factor in one ENCODE ChIP-seq experiment

Putative targets (1854):
ANKRD44, CDC27, LRRIQ3, PDSS2, XIAP, ZSCAN9, GMIP, SLC25A37, PRELID3A, RFX5, SGMS1, SEPHS2, GNPAT, PLEKHM1P1, MTMR2, TBC1D19, IL2RG, TUBGCP3, CFAP36, SELPLG, TMCO6, NF1, BLOC1S5, SNRNP27, NHP2,
CHRAC1, SOD1, RPF2, TRAF1, TRMT5, HEBP2, ATP5MF-PTCD1, ZNF546, POGLUT2, GEMIN5, ALG14, OST4, STAU2, EFHD1, COMMD9, MAN1B1, DYM, MICU2, SIVA1, H2AC25, PITPNM1, ATOX1, SNHG20, MRS2, CRK,
ZNF813, PUS1, PHF20L1, FERMT3, MOGS, MRPS31, CAMLG, DUSP18, EPSTI1, ZNF671, ZNF148, MGAT2, DDX60, ZNF223, LINC00426, ZSCAN2, ARHGEF1, SNX19, NDUFA12, DDX46, ATP6V0A2, KIF9-AS1, VAC14, CUL2, ZDHHC6,
OTUD7B, PSMC3IP, JAK2, UBE3D, STYK1, MAP4K5, NAT9, ZNF816, MAPK6, MTHFD2L, FAM8A1, MIR4687, IER3IP1, LRRC59, ITFG2, ZNF75D, ZNF776, RPS10-NUDT3, PARP10, ZNF792, SQLE, RAD18, ISG15, DNAL1, EFNB1,
HAUS5, DDX47, CUEDC2, ZCCHC17, DRG2, EXOSC3, TMEM14B, ZNF629, LRRC40, PDLIM5, FRMD8, NDUFV1, BOLA3, ADAM22, RAD23A, RPAP2, ZBTB24, SBNO2, SNRPE, TTC4, TRIM62, DYNLL1, GPR183, RBSN, PLPP6,
CD300LB, ATIC, WRAP73, ARRDC2, COG3, GANAB, RPL37, DCUN1D4, SLC9A9, MAP4, AP2S1, FCF1, LPXN, ARFGAP2, PIGF, ZNF610, GIMAP5, CBR1, ZNF829, RPLP0, DCTPP1, ZNF724, ALDH4A1, SDAD1, ZNF91,
RPSA, RCBTB1, CUL1, IDUA, TMEM231, YAE1, TRAPPC6B, ELP1, EXOSC6, SRSF11, CHCHD1, TDG, NAA25, CEP164, DNAJC13, SPPL2A, UPRT, FBXW8, PEX6, CPSF2, ELMO1, LMBR1L, EZH2, KLHL17, CFAP97,
KDM5C, TBC1D10C, EIF6, FYRD1, NDUFA13, POLR2K, ACTL6A, SEC23IP, TPRA1, ZNF354B, DHX33, RBM43, UBA1, TTC1, NDUFS6, BBC3, TAGAP, STK36, CEP152, OGFOD1, SELENOO, RANGRF, SNHG4, WASHC4, ZNF585A,
NOC2L, TOR1B, MAGOHB, CNST, UBOX5, BTG3, EIF2D, RER1, CEBPZ, ZNF572, RPP38, EXO5, NSUN5, PAFAH1B3, NRG2, TRUB1, ABT1, GPAM, MTX3, IRAK4, KAT7, VGF, ZNF277, CHPF2, CIP2A,
EP400, ZNF569, MMS19, PPIE, MALT1, PAICS, RNGTT, UBXN2B, SNAPIN, DDX24, GTF2B, PTCD1, SRP72, ALG6, CRBN, TENT2, COA5, SEC24C, ZBTB49, SUGT1P3, NR2C1, SLC1A5, ACTR5, ING1, RGS9,
RAD9B, CCDC152, HEATR6, PMAIP1, SPTLC1, SETDB1, ANKRD39, MOCS2, WDR37, MRM2, VPS72, WASHC3, UQCRC2, LUC7L3, INAFM1, SF3A3, MIR193B, POP1, SLC38A7, PCCB, ABHD17A, IFT43, TMEM35B, DPH2, UBE2D1,
BLOC1S5-TXNDC5, LINC00235, RWDD2B, CREBL2, HIBCH, FASTKD3, SEPTIN10, TRAPPC12, ZNF37A, RPS7, KDM4C, MAP1LC3B, SH2D2A, RNF216, SLFN11, HES6, CDK9, THSD1P1, RBMX, TYMP, LHPP, PANK1, NDUFA5, KNTC1, RRP1,
PSMC3, PIGC, GCC2, SLC11A2, ODF2, CDC20, RPN1, PLA2G15, ZNF33A, GFOD3P, POLRMT, WDR59, HIGD2B, OAZ1, TBC1D12, ACSF3, NAPB, TIRAP, EIF3A, EBI3, RRP36, ZBTB48, UTP4, SDHC, BLOC1S4,
FAM86HP, SIRT5, MKRN1, RPS8, FBXL9P, EPG5, PSMB6, SPRR2C, RPTOR, DOLK, MKNK2, NKAPP1, DNAJC9, MIR3191, ZNF614, PHF21A, ZNF789, ACAD9, NAGPA, NLRP1, MPI, IDH1, MTG2, PSMD12, DNAJC11,
PAFAH2, KDELR2, ZNF441, SH3GL1, SMG7-AS1, RNF135, ELMOD3, EMC3, SLC25A6, TXNRD1, GOSR2, CELSR3, PEX14, ZBTB33, PTK2B, PAH, GYG1, UBA2, ZC3HAV1L, RWDD2A, CLCN3, DDX21, THOC1, ALDOA, LRRC8C-DT,
ZNF45, POLR3GL, DPY19L2P2, MRE11, THYN1, TAMM41, PRMT7, KRCC1, FBXO34, LMAN2, SLC38A6, ATL2, TSC22D4, RPAIN, PNRC1, RSAD1, DVL2, CEP41, GLT8D1, ZNF274, EIF3D, COX7C, CCT7, CR1L, AP4E1,
USP51, FGF9, ZSCAN16, SPTY2D1, ZNF767P, MFAP1, TAF2, ENOPH1, FPGT-TNNI3K, RFC5, NOL9, RNF141, SAP30BP, USP20, ZNF461, CCDC77, HINFP, NVL, SIRT7, CLUHP3, ZNF180, MLLT10P1, ZNF182, GINS2, MRPL38,
POFUT2, HBS1L, ERLEC1, CIAO2A, POC1A, SEC14L1, SAP30L-AS1, CAHM, SSU72, ZFP14, DYNLT2B, COPB1, HLA-DRB5, MRPS17, DSTYK, DNAJC27, CDK4, TMEM50B, TERF2IP, ENO1-AS1, GPS1, KDM4D, PSMG4, SMAP1, YBEY,
WDR55, COASY, UGGT1, COPS7B, NMD3, IFIT5, MAPK1IP1L, PSMB4, C1RL, ZNF396, DDX6, PRAME, SPATA20, CCDC102B, ZC3H12A, MARCHF8, ARMC1, RELT, TMEM214, SRBD1, CDC42EP4, SENP2, ADO, BIRC5, SAR1B,
ITGB1, NEK10, METTL18, P3H1, ZNF551, CSTF2, MRPL55, HAUS8, DXO, PABIR3, SLC7A6OS, KIAA1143, BCAS4, MZT1, MCPH1, NAPA, AMN1, GDAP2, WDR31, ZNF586, TMEM116, ACP6, IFT46, EXOC7, VPS33A,
RNASE4, RAD51D, NADK2, GLIPR1L2, KIF20A, DRG1, KLHL6, TNKS, R3HCC1, EXOSC10, ZNF224, CCT4, CAT, RNF10, MORN2, YIPF2, DUS1L, COG8, KIAA1328, RPS26, CENPK, ST7-AS1, RARS1, SLC25A20, LEMD3,
PUS3, ZNF691, TWF2, ATP5MK, HSPBAP1, PPHLN1, RNF25, SCAND3, RFWD3, ARMC10, TMEM134, ORC2, ZFAT, JMJD8, REPS1, PAPOLG, ULK3, CD46, NUP160, ERBB2, MRPL10, AMER1, CDC42SE1, PRKX, MEGF9,
IPPK, SPCS2, API5, ANGEL2, THAP6, SECISBP2L, DCTN6, ZNF780A, GTSE1, ACTG1, DNM1L, PFDN4, EXOSC9, UQCRC1, MCRIP2, VTA1, PRIM2, PPP1CC, OSBPL11, PIAS1, ZBTB3, KNL1, CNPY4, PACRGL, GABARAPL2,
RPL13, PDCL3, DNAJC2, DNM1, TTC31, CCDC28B, RNF185, CDK12, BABAM1, MAP3K20, NBR2, AP1G1, RAB8A, EXOC2, CDC37, SDHAF1, HMBOX1, STK38, POF1B, ACTR6, RAD54L, KANSL3, ZFYVE1, NEK5, CUTA,
IQCH, EIF1B-AS1, GAK, DRC9, DNAI3, H2AC4, ZNF708, CYTH4, MIS18BP1, TLR7, RUFY4, SLC35B4, CDADC1, EEF2, GPX4, SRP14, ERN1, GHRL, POLR2J3, RAB24, MTIF2, EDC4, DHRS4, ZNF582, RAB2A,
RPS19, NOL8, LGMN, MRPL50, DNAJC27-AS1, MRPL57, COG5, ZCCHC4, GCC1, DDX59, TSNAX, APEX2, AFG2A, REXO2, POLR1C, RBM19, MBNL1-AS1, FBXO6, CFAP251, SCO1, COPS7A, TOMM22, CYP4V2, PPP1R2, CTNNB1,
HM13, STYXL1, PFDN5, ZNF621, GON4L, IL6R, TIMMDC1, WDR83, VKORC1, MILIP, TBC1D7, RALY, IARS2, DCAF11, RPS15A, ZC3H13, LBH, NEURL3, ARL5A, PDE4DIP, TBCEL, ZNF408, EARS2, APOBEC3C, SNIP1,
KDM4A, S100A13, GTF2F1, SYT11, SURF2, STMN1, TPST1, LONP2, DHX35, CFAP263, GATAD1, FAM204A, CDKN3, NUP58, TCEA1, RMND5B, RABGAP1L, FAM131A, TASP1, ARFIP2, ASPH, UBE2G2, ERO1B, TBP, HERPUD2,
SH3GLB1, USE1, AATF, CREB1, RLF, TMED7, SPIN3, SETMAR, PEX11A, GADD45GIP1, RPP40, CCAR2, RCHY1, CAMP, PRPF19, ANAPC2, PCNA, ZFYVE16, LSM4, APTX, TOR2A, TMEM25, UBE2E3, SURF4, RABL2A,
METTL23, IFI44, NRM, FXR1, DHX38, TTC12, ESYT1, RIPK3, GORASP1, RPL12, VPS53, AADAT, TMEM168, SP100, WASHC2C, INPP1, TRNAU1AP, HSPA14, FBXW5, LPIN1, MRPL52, METTL2A, RAB5A, GPATCH4, SPTLC2,
H4C9, USO1, GORAB, TPP1, TIA1, HSP90AB1, BBS4, DLST, PTDSS2, ZNF227, PIGK, FASTKD1, INTS10, MIR3917, COX8A, SESN2, IBTK, EDEM2, DSCC1, MMACHC, E4F1, MAPKAP1, ADSL, RBM4B, MOK,
PBXIP1, SNU13, COQ5, FAM76B, ODF2L, ARHGEF18, CCDC121, LCLAT1, DHX34, CDC25B, VMA12, TOMM70, DNAJC8, EIF3G, TMOD3, AKAP17A, MARCHF5, PSMD5, PATJ, TTC32, MCAT, COMMD10, KRR1, GTPBP3, PNKD,
MIEF1, CCNB1, USP39, MLLT10, ZNF559-ZNF177, JRK, ZNF160, KIFAP3, TSC1, PSMC1, SF3B5, CIAO3, FCHO2, IQGAP3, SMAP2, IFFO1, TMEM97, SHKBP1, ABCA15P, ORAI2, FPGT, BCS1L, ESPL1, CSRNP1, NAA30,
PDP1, MIR3655, CCP110, BAK1, LAP3, TIMM10B, TGDS, CES2, TMLHE, MCU, NOM1, ENY2, PGBD4, SKIC3, MIR4519, SSR1, PDRG1, MIR3928, AOAH, RNF26, SAT1, PNPT1, KBTBD3, PSEN1, PDS5B,
TUBG2, CTH, QRICH1, FBXO5, ARFGAP1, PPCDC, NFKB2, WDPCP, HGS, HARS1, COQ10B, KAT8, NAT14, TBCD, OSTF1, METTL6, TLN1, UBE2L3, TPD52, SREK1IP1, ZNF347, ZDHHC4, ATP5F1C, TTC23L, KRABD4,
GALNS, STXBP2, TMEM14A, ARL16, TACO1, PAF1, MRPL43, TRIM4, ZNF276, WDR82, CNDP2, MRPS21, EMC2, SEC22B, ZBTB26, DLGAP5, ABCB8, ZNF816-ZNF321P, NSMCE4A, SP140, L3MBTL3, CCDC137, PSMD10, RNF44, EDC3,
CCDC117, PRKAB1, ZNF585B, DHDDS, KPNA3, GMPPA, PRORSD1P, LYRM2, WBP2NL, ZNF620, RNF38, MRPL21, TRA2A, ITM2C, ZNF429, RPRD1B, RPGR, ARV1, SENP3, ZNF146, SMARCC1, COPZ1, POLD3, FANCM, NTAN1,
GNAI3, ORC3, CAMTA2, ARL13B, FGF14-IT1, XRRA1, LACTB2, LARP4, PIH1D2, ZNF696, GUSB, TAF1A, FANCG, RBM34, RPA2, CD37, NR1H2, TMEM41A, ZNF426, SEC13, SCFD1, BAG4, YTHDC2, DPH1, VEZF1,
GADD45G, XPR1, FBXO4, DUSP2, ACBD6, STAT1, ZCRB1, CXCR3, LDAF1, AP1M1, MYO1G, KBTBD7, GPCPD1, LRRCC1, GOPC, ZNF350, TAF9B, LRIF1, H1-10, H4C12, PTPRCAP, GBA2, SACK1D, PPP6C, PGS1,
BCR, SCML1, CAPNS1, TMEM179B, GTF3C5, NCBP1, ICE2, RANBP3, ZSCAN25, CHD6, C2CD5, RBAK, GINS4, KCTD16, PDCD6IP, NUBP1, ATP2A2, OMA1, GCSAM, ZNF571, GOT2, TES, ALG11, RPAP1, MRPS25,
INTS2, INKA1, ATG16L1, NABP2, POLR3C, ARFRP1, DUSP12, DYNC1H1, PIGN, MDH2, NFKBID, TFIP11, TTPAL, H2AJ, EXD2, UCK1, ERICH6, NDUFB10, SCRN2, SLC25A16, SAAL1, ZNF587, ALG3, ICAM1, PJA1,
MCRIP1, TSEN2, ATP6V0E1, DCAF16, TIMM17A, EIF2A, ATP5MF, PPA2, DNAJC30, FRS2, TOR1A, PHOSPHO2, CIAO2B, ATG4A, ENTPD6, RPL32, RNFT2, BIN2, HINT1, ERICH1, SART3, LRRC27, ENOX2, PPIL1, VPS13C,
LYSMD3, EIF3J, TNFRSF12A, MIR212, GUF1, CHERP, SLAMF6, DNAJA2, ZNF169, ZNF552, RNF41, POLR2C, UBXN8, OS9, CCT2, ZNF101, RPL7A, MTCH2, ALS2, CLTA, IL12RB1, ADSS2, SWI5, MTMR14, MOB3B,
AMDHD2, RPL29, SLC35D4, LINC00336, FAM161A, WDR45, ZNF575, LETM2, SLC25A51, POLH, CLEC17A, NEK1, MRPS12, ZNF707, SLC36A1, TRAF3, ORC5, MRPL2, KARS1, RAD50, UBE2J2, GLRX3, IFT88, NARS1, HEY2,
GGACT, PICALM, TTLL4, MIR1538, ZNF431, GNL2, ZNF738, TAFAZZIN, DNAAF11, ABHD5, CLNS1A, ZNF675, N4BP2L1, GALNT4, ERMN, ZNF324, GNAL, PRPF18, SDCBP, ACBD5, VPS41, ZNF484, RNU12, MED6, H2BC9,
ATF7, PWP2, COMMD2, DOCK2, ING4, RBM28, ACADVL, RPS24, FAM151B, PRKRA, ZNF449, KLC2, NUDT5, WDR25, ANK2, ARF3, LMNB1, SDR39U1, CNOT3, ZNF417, SNHG6, XPO5, ZC3H7B, GMFG, SLC38A2,
PIK3R3, ANAPC4, ANXA4, TYW5, SNRPD2, CRELD1, ARHGEF17, NDST2, MIX23, NIBAN2, NBEAL2, H2BC18, ACP2, PRDM1, NUDC, ZNF638, RNASE6, TRIT1, DESI1, NLRX1, ACAD11, ZNF765, H1-10-AS1, UBE2B, SLC52A2,
PNRC2, NOL10, PARL, FDX2, TNFRSF10D, FAM167A, FBXW11, CUL4A, SPATA7, DENND1B, TEX10, STOML2, MAGOH, SEM1, RNF169, ATP5PD, RPS19BP1, ALKBH2, ZNF841, NSL1, ACSL3, TARDBP, RARA, NR4A3, ZNF530,
METTL2B, ZNF622, RBBP7, TRAM1, EXOSC1, SMU1, TIPRL, IPO4, PIGU, RPS15, NAA60, SENP5, ABCA17P, CTTN, PIGT, RPL36, RFC3, GPER1, ATP6V1C1, LRR1, SYS1-DBNDD2, TBCE, SNRNP48, HDDC3, NUP188,
TRMT10C, XRCC5, ALDH5A1, CCDC43, NFU1, CCDC51, BIN3, HPS6, NCAPH2, AFMID, CD27, CD300A, DHCR7, PDLIM2, THRAP3, MIR365A, MELK, RNF216P1, PPP1R15A, NDC1, TOMM34, YOD1, ARCN1, TNPO2, EFHC1,
PPFIBP1, SLC66A2, CIAPIN1, ZNF506, UBL5, TEFM, FTL, TNFRSF1A, TMEM18, WDR93, CNOT4, COA4, POLD1, RALA, BOLA3-DT, PRSS30P, HSPA9, TXNDC9, RPL9, UNC50, GLE1, TTC27, DCAF10, COIL, RBM48,
ZNF239, EIF3I, TRIB1, ATAD1, ZFYVE27, BRMS1L, LINC00921, AGA, GPATCH11, PEMT, SHC1, METTL5, ATP6V0D1, RGP1, FBXL13, PYCR2, VPS28, SORD, CEP120, NOP2, RPS10, CCDC87, ZNF329, POFUT3, ZNF70,
BRIP1, ATP5F1B, TFG, HAGH, NANP, GFM1, SH3RF1, HTT-AS, TSLIG3B, ZDBF2, ZC3H12D, RPL30, CCDC71, MFN1, CMC1, SLC25A3, DEPDC4, DPAGT1, IGHMBP2, MED25, CNPY2, RBM45, STAT2, GATM, GIT2,
UFM1, PMPCA, DAGLB, SENP3-EIF4A1, STK4, TBC1D9B, CCDC106, NAMPT, MRPL22, EEF1G, KIAA0825, NDUFA7, CSNK1G3, SPAG8, FASTKD5, ZMYM2, CNTNAP1, GALK2, SMAD4, MND1, DPH7, GPALPP1, B3GAT3, ZNF593, BBS9,
MAN2B1, CREM, ZNF519, FANCC, CCDC12, HUS1, EIF4EBP2, ADM, PPM1G, SEC16A, PDZD11, GGT7, SETD6, STIL, DCUN1D5, ZXDC, FBXO16, PABPC4, ATF7IP2, LUC7L, TMEM185B, GLTP, PCDHGB7, NEIL2, IQCB1,
FIG4, SUPT20H, ASB8, HCFC2, TPK1, CYB5R4, ZKSCAN4, CS, H4C8, JMJD1C, NDUFAF4, IFT56, IRAG1-AS1, SGPL1, BLNK, IFI35, AVEN, ZNF280C, FBXL8, ACAD10, ARL8B, CYB5R5, AMZ2, MIR3180-4, PIGG,
NUDT1, PIK3C3, TRIAP1, RPL31, TSPYL4, CCDC82, COX16, VCF1, ZNF3, LYAR, ZBTB17, GTPBP2, IPO7, FIGNL1, FDPS, COQ9, INO80D, RRM1, SLC35A3, UPF2, CORO1B, UBE2H, NEU3, SUMO1, LRRC1,
CHD9, NT5C, FAM120AOS, XRCC3, MKRN2, POP7, MIR3939, DYRK3, THUMPD3, YME1L1, MBD2, ABHD10, CMTR1, DIS3L2, H2BC8, CALM2, STARD3NL, GUSBP1, ANKFY1, ITPA, TTC5, IRAG2, PSIP1, TRIP4, GATC,
ECHDC2, ABHD8, FBXL14, DLGAP1, DEF6, MTRR, TADA1, DYNLRB1, PURA, FUNDC1, PFKFB2, STEAP1, NME6, AMD1, DOK3, BET1, ORAI3, MRPL12, EIF3M, IDH3G, BYSL, SSX2IP, TMEM223, MYB, ACYP1,
RPS3, POR, HARS2, FDFT1, SRRT, ZBED8L, SFT2D1, PLAAT4, SCNM1, TSPAN3, ARPC1A, SLC25A44, ZNF235, ENTPD3-AS1, PSMA3, PHF14, FANCD2, FAHD1, SPATS2, TRAF6, PPP1R15B, FANCB, ZNF674, H2AC12, CSRNP2,
DBNL, SSBP1, PRCP, DHX36, DTYMK, TGS1, EPB41L5, ZNF253, ZBTB40, EAF1, RFC4, ZNF233, PPID, LOXL3, ASAH2B, CC2D1B, PIGH, MEAK7, PLEKHF2, TSNAX-DISC1, FABP5P3, ASCC2, PXMP4, PIM3, TBC1D14,
ZNF271P, MIR21, CCDC150, BIRC3, HMGCL, RNF123, EPC1, ZDHHC13, TMF1, ZNF576, ZNF490, ATG4B, RIC3, NFS1, KIF15, RNU11, LEPROTL1, ZSCAN26, GTF2A2, RAB14, PABPC1L, TMED7-TICAM2, NLE1, S100A6, ERCC3,
TRUB2, MAP2K7, NDUFB7, VDAC3, ITPRIPL2, UTP14A, TNS2, SSNA1, LRPAP1, CRLS1, DDX52, LHFPL5, PKN3, SMARCD2, HCG25, PLIN2, UBE2Z, TTC21A, JADE1, CWF19L1, ALDH6A1, THAP7, ERCC5, SERINC1, CLEC16A,
KLHL28, YKT6, LSP1, ADAM17, FBF1, SCFD2, CPSF7, CSTF3, THOC5, DEPDC5, CAB39L, PLEKHA1, LRRC70, PSMA3-AS1, HMGCS1, TUFM, PMM1, PIK3R4, POLR2D, CDC23, POLR3H, ABHD13, ZNF875, SLC1A4, PDCD2L,
ZNF23, LYL1, MLX, ZNF438, TRIM11, BRF2, LIG4, AEN, ZNF599, JUNB, ABCD4, GRPEL1, SHCBP1, ZNF837, DDX54, CUL7, ARFIP1, MRPS26, TPCN1, CDC42, OCIAD2, GMFB, CHORDC1, SINHCAF, RALB,
NAA38, DRC10, SNAP23, PGGT1B, DNAJA1, MTERF1, TRIM56, MRPS15, POLR2B, WDR24, MRPS10, WSB1, FAM13B, ETAA1, NDUFA10, PRUNE1, CD48, RNF7, BLCAP, RPUSD3, TCTN1, MIMS1, TINF2, BRK1, LINC00240,
MTDH, FAHD2A, MLYCD, ZNF219, YIPF3, FBXL6, GSPT2, CHTF8, XRCC2, NASP, EVL, RPL38, MED18, LY86, SEC22A, P2RY11, ZNF451, PPP1CA, SPIB, BTD, DNMT3A, IRF8, PRMT6, TMED5, MBTPS2,
SLC30A9, FBXW4, IL21R, TBC1D15, SLC37A4, UBQLN1, OAS2, SBDSP1, ALAD, FAM86C1P, DSTN, POLR3K, POU2F2, ZNF580, BMS1P4, ITGAL, PRKCSH, ZNF354A, CBX1, SELENOT, ZC3HC1, MIPEP, COMMD4, UBLCP1, ZNF230,
TRAPPC11, ITGB3BP, MED30, NUDCD2, SLC25A38, ATG5, SLC25A53, RRS1, LRRC8B, ABRAXAS2, NOP10, OXR1, NOP53, TET2, PTS, TCAF1, TIMM9, MAPK14, SRSF10, PIP4K2C, VPS26C, SLC25A5-AS1, LY9, TRIM37, MRPL41,
GCN1, POLR3F, PSENEN, ACER2, SLC35E3, INTS5, IL4I1, MED7, CTSC, KPNA1, GLOD4, ZNF44, COPS9, MAP9, RFC1, TMEM106A, PHYKPL, ID1, SLC25A32, RAC2, CLCN7, NDUFA2, RAP1B, UBALD1, SUOX,
AK9, USP21, SERPINB8, MTR, SLC30A5, TMEM79, MTHFSD, AP2B1, TOMM5, DERL3, DDX20, LENG1, PCID2, SLC16A3, TSTD1, IK, N4BP2L2, N4BP2, CDCA5, POFUT1, KTN1-AS1, SMG8, PLRG1, UBQLN2, RAD21,
CD80, ZNF491, TSFM, CHD8, MLLT11, NSMCE2, SYTL1, RAB5C, ICAM3, MATR3, HAX1, M6PR, SLC5A6, DAAM1, AIMP2, CASC3, TMUB1, RBBP6, RBM26-AS1, PRKAR2A, RPL26L1, ANKRD46, FRA10AC1, SRRM2, CCDC18,
AP1AR, TMEM67, CALCOCO2, ELOVL5, EMC4, FAM168B, SCARNA2, LINC00265, ADAT1, ZNF107, SLFN5, MROCKI, TERF2, ATXN7L3B, C1GALT1C1, VAMP3, SAT2, TCEANC, STAMBP, BRAP, H3C7, ZNF43, CDK7, SRSF1, SNHG11,
CLINT1, RAC1, ARHGAP45, TSC2, EIF1B, TMEM170A, NUDT19, HAUS3, ZNF213, TIPARP, PHF13, CD70, ANKRD27, TMC8, SDR42E1, FITM2, RBM3, OR6N1, PDE4A, WASHC5, MON1B, RHOT2, STK17B, HSPA4L, H2AX,
FXR2, NUP85, EXT2, PRDX2
